# tetrahydrofolate interconversion

Organism: Caenorhabditis elegans
Source: Gene Ontology annotations
Aspect: biological process
Evidence codes: IBA biological aspect of ancestor; IEA electronic annotation; ISS sequence or structural similarity

The chemical reactions and pathways by which one-carbon (C1) units are transferred between tetrahydrofolate molecules, to synthesize other tetrahydrofolate molecules.

Genes annotated directly (5):
- dao-3 (C-1-tetrahydrofolate synthase, cytoplasmic): involved in, IBA
- K07E3.4 (formate--tetrahydrofolate ligase): involved in, IEA
- mel-32 (Serine hydroxymethyltransferase): involved in, IEA
- mthf-1 (putative methylenetetrahydrofolate reductase (NADPH)): involved in, ISS; IBA; IEA
- Y106G6E.4 (putative 5-formyltetrahydrofolate cyclo-ligase): involved in, IBA

Identifier: GO:0035999
Synonyms: folate cycle; folate transformations
Parent terms: is a one-carbon metabolic process; is a tetrahydrofolate biosynthetic process
